PD232196
Homo sapiens, Probes & Drugs

Targets (6):
- ALDH1A1 (aldehyde dehydrogenase 1 family member A1): biochemical pActivity 4.7
- HPGD (15-hydroxyprostaglandin dehydrogenase): biochemical pActivity 4.5
- LMNA (lamin A/C): biochemical pActivity 4.8
- MAPT (microtubule associated protein tau): biochemical pActivity 5.1
- PTPN11 (protein tyrosine phosphatase non-receptor type 11): biochemical pActivity 5.75
- RORC (RAR related orphan receptor C): biochemical pActivity 6.95
